# central nervous system (part 1 of 4)

Organism: Danio rerio
Source: Alliance of Genome Resources curated wild-type expression
Aspect: zebrafish anatomy
Further genes annotated only to more specific terms: 5321

The brain and spinal cord.

Genes expressed here (1229):
- syn2b (synapsin IIb): (Pharyngula:Prim-15, RNA in situ) PMID:25239370; (Pharyngula:Prim-5, RNA in situ) PMID:25239370; 2 more
- fstl1b: (Pharyngula:Prim-5, RNA in situ) PMID:18055165
- ssu72: (Segmentation:20-25 somites, RNA in situ); (Pharyngula:High-pec, RNA in situ); 5 more
- six3b: (Pharyngula:Prim-15, RNA in situ); (Pharyngula:High-pec, RNA in situ); 6 more
- mfsd2ab: (Larval:Day 4, RNA in situ) PMID:26005868; (Hatching:Long-pec, RNA in situ) PMID:26005868; 1 more
- sh3pxd2b: (Pharyngula:Prim-25, RNA in situ); (Segmentation:26+ somites, RNA in situ); 3 more
- mpc2a: (Pharyngula:Prim-25, RNA in situ); (Pharyngula:Prim-15, RNA in situ); 3 more
- kank1b: (Segmentation:10-13 somites, RNA in situ) PMID:27292017
- wu:fb82f03: (Pharyngula:Prim-5, RNA in situ)
- ncln (nicalin): (Hatching:Long-pec, RNA in situ) PMID:28274275; (Pharyngula:Prim-5, RNA in situ) PMID:28274275; 2 more
- zgc:77058: (Pharyngula:Prim-15, RNA in situ); (Hatching:Long-pec, RNA in situ); 5 more
- hspa8 (heat shock protein 8): (Segmentation:14-19 somites, RNA in situ); (Segmentation:20-25 somites, RNA in situ); 1 more
- mtrex: (Segmentation:26+ somites, RNA in situ) PMID:17542649
- nsfa (N-ethylmaleimide-sensitive factor a): (Pharyngula:High-pec, RNA in situ); (Hatching:Long-pec, RNA in situ)
- pxylp1: (Hatching:Long-pec, RNA in situ); (Pharyngula:Prim-15, RNA in situ); 2 more
- drd2a: (Pharyngula:Prim-25, RNA in situ) PMID:15188433
- osgn1: (Hatching:Long-pec, RNA in situ); (Pharyngula:High-pec, RNA in situ)
- lysmd4: (Hatching:Long-pec, RNA in situ) PMID:23567754; (Pharyngula:Prim-5, RNA in situ) PMID:23567754; 2 more
- utp4 (UTP4 small subunit processome component): (Pharyngula:High-pec, RNA in situ); (Hatching:Long-pec, RNA in situ)
- midn: (Pharyngula:High-pec, RNA in situ); (Hatching:Long-pec, RNA in situ); 6 more
- tpbg: (Pharyngula:High-pec, RNA in situ); (Pharyngula:Prim-5, RNA in situ); 5 more
- umps (uridine monophosphate synthetase): (Hatching:Long-pec, RNA in situ); (Pharyngula:High-pec, RNA in situ)
- ackr3b: (Segmentation:20-25 somites, RNA in situ) PMID:18267076
- ubald2: (Segmentation:20-25 somites, RNA in situ); (Pharyngula:Prim-5, RNA in situ); 1 more
- gfap: (Larval:Protruding-mouth, RNA in situ) PMID:38113552; (Pharyngula:Prim-15, RNA in situ); 8 more
- spry4: (Pharyngula:Prim-25, RNA in situ); (Segmentation:20-25 somites, RNA in situ); 6 more
- slc29a1a: (Segmentation:26+ somites, RNA in situ); (Pharyngula:Prim-25, RNA in situ); 4 more
- eif4g1b: (Segmentation:14-19 somites, RNA in situ)
- id4: (Pharyngula:High-pec, RNA in situ); (Segmentation:14-19 somites, RNA in situ); 1 more
- prdm5: (Hatching:Long-pec, RNA in situ) PMID:19169355; (Pharyngula:Prim-5, RNA in situ) PMID:19169355
- cadm2a: (Hatching:Long-pec, RNA in situ); (Pharyngula:High-pec, RNA in situ); 1 more
- adgrl2b.1: (Segmentation:26+ somites, RNA in situ); (Pharyngula:Prim-15, RNA in situ); 3 more
- vamp4: (Pharyngula:High-pec, RNA in situ); (Pharyngula:Prim-15, RNA in situ); 5 more
- tubb5: (Pharyngula:Prim-5, RNA in situ); (Pharyngula:Prim-15, RNA in situ); 6 more
- usp9: (Pharyngula:Prim-5, RNA in situ) PMID:18041927
- ccnk: (Larval:Day 5, RNA in situ) PMID:30122539; (Pharyngula:Prim-5, RNA in situ) PMID:30122539; 3 more
- lipg: (Segmentation:14-19 somites, RNA in situ)
- scn8aa (sodium channel, voltage gated, type VIII, alpha subunit a): (Hatching:Long-pec, RNA in situ) PMID:20225246; (Segmentation:20-25 somites, RNA in situ) PMID:16615064
- spout1: (Segmentation:20-25 somites, RNA in situ); (Segmentation:26+ somites, RNA in situ); 1 more
- tuba1b: (Pharyngula:Prim-5, RNA in situ); (Hatching:Long-pec, RNA in situ); 5 more
- soat1: (Pharyngula:Prim-5, RNA in situ) PMID:27936201
- mybbp1a: (Segmentation:14-19 somites, RNA in situ); (Pharyngula:Prim-25, RNA in situ); 6 more
- hpca: (Pharyngula:High-pec, RNA in situ); (Pharyngula:Prim-15, RNA in situ); 2 more
- zgc:92242 (zgc:92242): (Pharyngula:High-pec, RNA in situ); (Hatching:Long-pec, RNA in situ)
- adgrg1: (Segmentation:20-25 somites, RNA in situ); (Pharyngula:High-pec, RNA in situ); 6 more
- grnb: (Segmentation:5-9 somites, RNA in situ) PMID:16277664; (Segmentation:14-19 somites, RNA in situ) PMID:16277664; 1 more
- lhx1b: (Segmentation:20-25 somites, RNA in situ) PMID:9264264; (Segmentation:10-13 somites, RNA in situ) PMID:9264264
- atp1b3b: (Pharyngula:High-pec, RNA in situ); (Hatching:Long-pec, RNA in situ); 2 more
- slc25a51a: (Segmentation:26+ somites, RNA in situ); (Pharyngula:Prim-25, RNA in situ); 5 more
- sox2: (Gastrula:Bud, RNA in situ) PMID:27626680; (Pharyngula:Prim-5, RNA in situ) PMID:18572157; 13 more
- dusp8a: (Segmentation:20-25 somites, RNA in situ); (Segmentation:26+ somites, RNA in situ); 5 more
- rundc3ab: (Pharyngula:High-pec, RNA in situ); (Hatching:Long-pec, RNA in situ); 1 more
- im:7141073: (Hatching:Long-pec, RNA in situ); (Pharyngula:Prim-15, RNA in situ); 2 more
- elavl2: (Pharyngula:Prim-25, RNA in situ); (Pharyngula:Prim-15, RNA in situ); 2 more
- unc119b: (Segmentation:14-19 somites, RNA in situ) PMID:15593328
- carmil2: (Pharyngula:Prim-15, RNA in situ) PMID:26426389; (Pharyngula:Prim-5, RNA in situ) PMID:26426389
- cnr2: (Hatching:Long-pec, RNA in situ) PMID:26884397; (Pharyngula:Prim-5, RNA in situ) PMID:26884397; 1 more
- marcksl1a (MARCKS-like 1a): (Pharyngula:Prim-15, RNA in situ); (Segmentation:14-19 somites, RNA in situ); 6 more
- plppr3a: (Pharyngula:Prim-15, RNA in situ); (Pharyngula:Prim-5, RNA in situ); 5 more
- unc5b: (Segmentation:20-25 somites, RNA in situ); (Pharyngula:Prim-5, RNA in situ); 1 more
- nhsl1a (NHS-like 1a): (Segmentation:10-13 somites, RNA in situ) PMID:21693519; (Pharyngula:Prim-5, RNA in situ) PMID:21693519
- linc-epb41l4a: (Pharyngula:Prim-5, RNA in situ) PMID:22196729
- mia2 (MIA SH3 domain ER export factor 2): (Pharyngula:Prim-25, RNA in situ); (Pharyngula:High-pec, RNA in situ); 2 more
- scn12aa: (Hatching:Pec-fin, RNA in situ) PMID:16615064
- olfm2a: (Pharyngula:High-pec, RNA in situ); (Pharyngula:Prim-25, RNA in situ) PMID:18037275; 1 more
- adgrl3.1: (Larval:Protruding-mouth, RNA in situ) PMID:22508465; (Hatching:Long-pec, RNA in situ) PMID:22508465; 1 more
- lnx2b: (Segmentation:5-9 somites, RNA in situ) PMID:19668196
- nes (nestin): (Pharyngula:Prim-5, RNA in situ) PMID:20174467; (Hatching:Long-pec, RNA in situ) PMID:21546908; 1 more
- sox21b (SRY-box transcription factor 21b): (Larval:Day 4, RNA in situ) PMID:21492149; (Pharyngula:Prim-15, RNA in situ) PMID:22387845; 1 more
- nalcn: (Hatching:Long-pec, RNA in situ); (Segmentation:26+ somites, RNA in situ); 5 more
- cryaba: (Hatching:Long-pec, immunohistochemistry) PMID:18406404; (Pharyngula:Prim-5, immunohistochemistry) PMID:18406404
- mthfd1b: (Pharyngula:Prim-15, RNA in situ); (Pharyngula:Prim-25, RNA in situ)
- mycb: (Pharyngula:Prim-5, RNA in situ) PMID:24643012
- akt1 (AKT serine/threonine kinase 1): (Gastrula:Bud, RNA in situ) PMID:23342113
- pcnt: (Pharyngula:Prim-25, RNA in situ); (Pharyngula:Prim-15, RNA in situ); 4 more
- fmn2b: (Pharyngula:Prim-5, RNA in situ); (Pharyngula:Prim-25, RNA in situ); 5 more
- map3k4: (Pharyngula:Prim-25, RNA in situ); (Pharyngula:High-pec, RNA in situ); 6 more
- recql: (Pharyngula:Prim-25, RNA in situ); (Pharyngula:Prim-15, RNA in situ)
- rtn4a: (Adult, western) PMID:20007473
- ptmab: (Segmentation:20-25 somites, RNA in situ) PMID:18351673; (Pharyngula:Prim-5, RNA in situ) PMID:18351673
- dusp1: (Pharyngula:Prim-15, RNA in situ); (Pharyngula:Prim-25, RNA in situ)
- scg5: (Pharyngula:Prim-25, RNA in situ); (Larval:Day 5, RNA in situ); 6 more
- skida1: (Segmentation:20-25 somites, RNA in situ); (Segmentation:26+ somites, RNA in situ); 2 more
- ezrb: (Pharyngula:High-pec, RNA in situ); (Hatching:Long-pec, RNA in situ)
- ptprma: (Hatching:Long-pec, RNA in situ); (Pharyngula:High-pec, RNA in situ)
- six1a: (Pharyngula:High-pec, RNA in situ); (Pharyngula:Prim-15, RNA in situ); 5 more
- nhsl1b: (Segmentation:10-13 somites, RNA in situ) PMID:21693519; (Pharyngula:Prim-5, RNA in situ) PMID:21693519
- slc48a1b: (Segmentation:14-19 somites, RNA in situ) PMID:18418376; (Pharyngula:Prim-5, RNA in situ) PMID:18418376; 1 more
- ap1m1: (Hatching:Long-pec, RNA in situ) PMID:24123392
- tjp1b: (Segmentation:5-9 somites, RNA in situ) PMID:17632043
- si:ch1073-184j22.2: (Segmentation:14-19 somites, RNA in situ); (Pharyngula:Prim-5, RNA in situ); 2 more
- nkx2-9: (Pharyngula:Prim-5, RNA in situ) PMID:16888327; (Segmentation:5-9 somites, RNA in situ) PMID:16888327
- oprd1b: (Hatching:Long-pec, immunohistochemistry) PMID:29301275
- necab2: (Pharyngula:Prim-25, RNA in situ); (Pharyngula:Prim-5, RNA in situ); 3 more
- ncam1a: (Pharyngula:Prim-5, RNA in situ); (Segmentation:20-25 somites, RNA in situ); 6 more
- clstn1: (Hatching:Long-pec, RNA in situ); (Pharyngula:High-pec, RNA in situ)
- epha4a: (Segmentation:14-19 somites, RNA in situ); (Pharyngula:Prim-15, RNA in situ); 6 more
- fzd7a: (Pharyngula:High-pec, RNA in situ); (Segmentation:26+ somites, RNA in situ); 5 more
- penka: (Pharyngula:Prim-5, RNA in situ) PMID:23348513; (Larval:Day 5, RNA in situ)
- gng3: (Hatching:Long-pec, RNA in situ); (Pharyngula:High-pec, RNA in situ)
- pfkfb4b: (Segmentation:20-25 somites, RNA in situ); (Pharyngula:High-pec, RNA in situ); 4 more
- pigp: (Segmentation:5-9 somites, RNA in situ) PMID:19465602
- nr2f6b: (Pharyngula:Prim-5, RNA in situ); (Segmentation:20-25 somites, RNA in situ); 1 more
- slc48a1a: (Hatching:Long-pec, RNA in situ) PMID:30248094
- thrab: (Segmentation:5-9 somites, RNA in situ) PMID:24877564
- ndrg4: (Pharyngula:Prim-5, RNA in situ); (Segmentation:26+ somites, RNA in situ); 6 more
- ier5l: (Pharyngula:Prim-5, RNA in situ); (Segmentation:26+ somites, RNA in situ); 1 more
- klc1a: (Pharyngula:High-pec, RNA in situ); (Hatching:Long-pec, RNA in situ)
- sost: (Pharyngula:Prim-15, RNA in situ) PMID:22575304; (Pharyngula:Prim-5, RNA in situ) PMID:22575304
- camkvb: (Larval:Day 5, RNA in situ)
- fzd4: (Pharyngula:Prim-15, RNA in situ) PMID:23349976
- ap4s1: (Larval:Protruding-mouth, RNA in situ) PMID:32216065; (Hatching:Long-pec, RNA in situ) PMID:32216065
- kdm5bb: (Pharyngula:Prim-25, RNA in situ); (Hatching:Long-pec, RNA in situ); 2 more
- thsd7aa: (Pharyngula:Prim-15, RNA in situ) PMID:21520329; (Segmentation:26+ somites, RNA in situ) PMID:21520329; 1 more
- isl1a: (Hatching:Long-pec, RNA in situ); (Pharyngula:Prim-15, RNA in situ) PMID:39334830; 4 more
- adgrb1a (adhesion G protein-coupled receptor B1a): (Hatching:Long-pec, RNA in situ); (Larval:Protruding-mouth, RNA in situ); 1 more
- dscamb: (Larval:Day 4, RNA in situ) PMID:34136475; (Larval:Protruding-mouth, RNA in situ) PMID:34136475; 2 more
- atp6v1g1: (Hatching:Long-pec, RNA in situ); (Larval:Protruding-mouth, RNA in situ); 6 more
- slc20a1b: (Pharyngula:Prim-5, RNA in situ) PMID:32850778; (Segmentation:14-19 somites, RNA in situ) PMID:32850778
- atp6v1aa: (Segmentation:26+ somites, RNA in situ); (Pharyngula:Prim-15, RNA in situ); 6 more
- creb3l3l: (Pharyngula:Prim-15, RNA in situ); (Pharyngula:Prim-25, RNA in situ); 5 more
- hspa4l: (Pharyngula:Prim-25, RNA in situ)
- cldnk (claudin k): (Pharyngula:High-pec, RNA in situ); (Hatching:Long-pec, RNA in situ); 1 more
- cd99l2: (Hatching:Long-pec, RNA in situ); (Pharyngula:High-pec, RNA in situ)
- mecp2: (Pharyngula:Prim-5, RNA in situ) PMID:26733807; (Pharyngula:Prim-5, RNA in situ) PMID:28371371
- hmga1a: (Pharyngula:Prim-5, RNA in situ) PMID:21530505; (Hatching:Long-pec, RNA in situ) PMID:21530505
- sh3bgrl3: (Segmentation:14-19 somites, RNA in situ) PMID:27233781; (Pharyngula:Prim-5, RNA in situ) PMID:27233781
- gsna: (Pharyngula:Prim-25, RNA in situ); (Segmentation:14-19 somites, RNA in situ)
- sp8a (sp8 transcription factor a): (Segmentation:14-19 somites, RNA in situ); (Segmentation:26+ somites, RNA in situ); 6 more
- im:7138882: (Segmentation:14-19 somites, RNA in situ); (Pharyngula:High-pec, RNA in situ); 1 more
- foxn4: (Segmentation:20-25 somites, RNA in situ) PMID:15464224
- kcnq3: (Larval:Day 4, RNA in situ) PMID:21692188; (Larval:Days 7-13, RNA in situ) PMID:21692188; 1 more
- dkk3a: (Larval:Protruding-mouth, RNA in situ) PMID:21889616
- gpr22a (G protein-coupled receptor 22a): (Hatching:Long-pec, RNA in situ); (Pharyngula:High-pec, RNA in situ)
- csdc2a: (Pharyngula:High-pec, RNA in situ); (Hatching:Long-pec, RNA in situ)
- khdrbs1a: (Larval:Protruding-mouth, RNA in situ); (Segmentation:20-25 somites, RNA in situ); 4 more
- cfl1: (Pharyngula:Prim-15, RNA in situ) PMID:21203473; (Pharyngula:Prim-5, RNA in situ); 2 more
- abcd1: (Larval:Protruding-mouth, RNA in situ) PMID:28911205; (Larval:Day 4, RNA in situ) PMID:28911205; 1 more
- sb:cb306: (Segmentation:26+ somites, RNA in situ); (Hatching:Long-pec, RNA in situ); 6 more
- camk2d2: (Larval:Protruding-mouth, RNA in situ)
- insm1b (INSM transcriptional repressor 1b): (Hatching:Long-pec, RNA in situ) PMID:16487754
- gpc1b (glypican 1b): (Segmentation:1-4 somites, RNA in situ) PMID:24244720
- dlx4b: (Segmentation:14-19 somites, RNA in situ)
- wu:fc57f07: (Segmentation:14-19 somites, RNA in situ); (Pharyngula:Prim-25, RNA in situ)
- rtn1b: (Pharyngula:High-pec, RNA in situ); (Pharyngula:Prim-15, RNA in situ); 5 more
- ezh2: (Segmentation:20-25 somites, RNA in situ) PMID:18231586; (Pharyngula:Prim-5, RNA in situ) PMID:18231586
- slc1a2b: (Pharyngula:Prim-25, RNA in situ)
- dhrs12la: (Larval:Day 4, RT-PCR) PMID:22384214
- pvrl2l: (Pharyngula:Prim-5, RNA in situ); (Segmentation:26+ somites, RNA in situ); 5 more
- gmnn: (Segmentation:14-19 somites, RNA in situ) PMID:19307597; (Segmentation:14-19 somites, RNA in situ); 1 more
- hoxc1a: (Segmentation:14-19 somites, RNA in situ) PMID:11493564
- lfng: (Hatching:Long-pec, RNA in situ); (Segmentation:20-25 somites, RNA in situ); 5 more
- dpysl5a: (Hatching:Long-pec, RNA in situ); (Pharyngula:Prim-15, RNA in situ); 6 more
- dyrk2: (Segmentation:5-9 somites, RNA in situ) PMID:22898304
- pank1a: (Segmentation:26+ somites, RNA in situ); (Pharyngula:High-pec, RNA in situ); 5 more
- siae: (Hatching:Long-pec, RNA in situ) PMID:28922741; (Pharyngula:Prim-5, RNA in situ) PMID:28922741; 1 more
- stmn1a: (Segmentation:20-25 somites, RNA in situ); (Pharyngula:Prim-15, RNA in situ); 3 more
- dnajc9 (DnaJ heat shock protein family (Hsp40) member C9): (Pharyngula:Prim-15, RNA in situ); (Pharyngula:Prim-25, RNA in situ)
- si:dkeyp-77h1.4: (Segmentation:26+ somites, RNA in situ); (Segmentation:20-25 somites, RNA in situ); 5 more
- slc2a11a: (Larval:Protruding-mouth, RNA in situ) PMID:19458281
- map6a: (Segmentation:20-25 somites, RNA in situ); (Hatching:Long-pec, RNA in situ); 5 more
- nsg2 (neuronal vesicle trafficking associated 2): (Hatching:Long-pec, RNA in situ); (Segmentation:20-25 somites, RNA in situ); 5 more
- abat: (Pharyngula:Prim-5, RNA in situ); (Hatching:Long-pec, RNA in situ); 3 more
- hm13: (Segmentation:20-25 somites, RNA in situ) PMID:15998642
- st8sia5: (Pharyngula:Prim-25, RNA in situ) PMID:18642128
- appb: (Pharyngula:High-pec, RNA in situ); (Pharyngula:Prim-25, RNA in situ); 7 more
- clgn: (Segmentation:26+ somites, RNA in situ); (Pharyngula:Prim-15, RNA in situ); 5 more
- ttyh2: (Pharyngula:High-pec, RNA in situ); (Segmentation:26+ somites, RNA in situ); 5 more
- sox2ot: (Hatching:Long-pec, RNA in situ) PMID:19767420
- nkx6-2: (Pharyngula:Prim-5, RNA in situ) PMID:17307034
- septin15: (Segmentation:14-19 somites, RNA in situ)
- ptprk: (Pharyngula:High-pec, RNA in situ); (Hatching:Long-pec, RNA in situ)
- eif3i: (Pharyngula:Prim-25, RNA in situ) PMID:25147179; (Pharyngula:Prim-5, RNA in situ) PMID:25147179
- im:7142877 (im:7142877): (Pharyngula:Prim-15, RNA in situ); (Pharyngula:Prim-25, RNA in situ); 2 more
- agbl5: (Pharyngula:Prim-25, RNA in situ); (Pharyngula:Prim-15, RNA in situ); 1 more
- irf2bp2a: (Pharyngula:Prim-15, RNA in situ); (Hatching:Long-pec, RNA in situ); 2 more
- ephb4b: (Pharyngula:High-pec, RNA in situ); (Hatching:Long-pec, RNA in situ)
- serinc1: (Pharyngula:High-pec, RNA in situ); (Segmentation:26+ somites, RNA in situ); 5 more
- ppp1r1b: (Pharyngula:Prim-5, RNA in situ) PMID:27540357; (Hatching:Long-pec, RNA in situ) PMID:27540357; 1 more
- sox19a: (Segmentation:10-13 somites, RNA in situ) PMID:16408288; (Hatching:Long-pec, RNA in situ); 10 more
- phf21aa: (Pharyngula:Prim-25, RNA in situ); (Pharyngula:High-pec, RNA in situ); 6 more
- dennd3a: (Larval:Day 4, RNA in situ) PMID:28274275; (Larval:Protruding-mouth, RNA in situ) PMID:28274275; 2 more
- dync2i2: (Larval:Protruding-mouth, RNA in situ) PMID:19474410
- kif3ca (kinesin family member 3Ca): (Pharyngula:Prim-5, RNA in situ) PMID:28855254; (Larval:Protruding-mouth, RNA in situ) PMID:28855254
- zic2a (zic family member 2 (odd-paired homolog, Drosophila), a): (Hatching:Long-pec, RNA in situ) PMID:22937139
- tmem134 (transmembrane protein 134): (Hatching:Long-pec, RNA in situ); (Pharyngula:Prim-5, RNA in situ); 5 more
- irx1a: (Segmentation:26+ somites, RNA in situ) PMID:15497138
- kcnmb2a: (Segmentation:5-9 somites, RNA in situ) PMID:33728688
- kmt2a: (Pharyngula:Prim-15, RNA in situ) PMID:21155757; (Hatching:Long-pec, RNA in situ) PMID:21155757; 1 more
- agtpbp1: (Segmentation:10-13 somites, RNA in situ) PMID:24743595; (Hatching:Long-pec, RNA in situ) PMID:24743595
- scrt1a: (Pharyngula:Prim-25, RNA in situ) PMID:21448584; (Pharyngula:Prim-5, RNA in situ) PMID:21448584
- tm7sf2: (Segmentation:26+ somites, RNA in situ); (Pharyngula:Prim-5, RNA in situ); 5 more
- atp6v0e2 (ATPase H+ transporting V0 subunit e2): (Hatching:Long-pec, RNA in situ); (Segmentation:26+ somites, RNA in situ); 5 more
- stam: (Pharyngula:Prim-5, RNA in situ); (Pharyngula:Prim-25, RNA in situ); 6 more
- pdlim1: (Pharyngula:Prim-5, RNA in situ) PMID:17045553; (Larval:Day 4, RNA in situ) PMID:17045553
- cars1: (Pharyngula:Prim-15, RNA in situ); (Pharyngula:Prim-5, RNA in situ); 3 more
- tram1: (Pharyngula:Prim-15, RNA in situ); (Pharyngula:Prim-25, RNA in situ)
- rtn3 (reticulon 3): (Pharyngula:High-pec, RNA in situ); (Segmentation:26+ somites, RNA in situ); 5 more
- cdk5rap3: (Hatching:Long-pec, RNA in situ) PMID:21523853; (Pharyngula:Prim-5, RNA in situ) PMID:21523853
- chrne: (Pharyngula:Prim-25, RNA in situ); (Pharyngula:Prim-15, RNA in situ); 3 more
- pcna: (Pharyngula:Prim-15, RNA in situ); (Hatching:Long-pec, RNA in situ) PMID:21546908; 11 more
- hs6st1a: (Pharyngula:Prim-25, RNA in situ); (Segmentation:20-25 somites, RNA in situ); 3 more
- numbl: (Segmentation:5-9 somites, RNA in situ) PMID:16701985
- im:7137339: (Pharyngula:Prim-25, RNA in situ); (Segmentation:20-25 somites, RNA in situ); 6 more
- gli1: (Larval:Protruding-mouth, RNA in situ) PMID:20549708; (Pharyngula:Prim-5, RNA in situ) PMID:12620981; 10 more
- pabpc1b: (Pharyngula:High-pec, RNA in situ); (Larval:Day 5, RNA in situ); 2 more
- irf4b: (Pharyngula:High-pec, RNA in situ); (Hatching:Long-pec, RNA in situ)
- spock3: (Pharyngula:Prim-5, RNA in situ); (Hatching:Long-pec, RNA in situ); 3 more
- sb:cb1076: (Pharyngula:Prim-15, RNA in situ); (Segmentation:26+ somites, RNA in situ); 3 more
- gadd45gb.1: (Pharyngula:Prim-5, RNA in situ); (Pharyngula:Prim-25, RNA in situ); 5 more
- fosab: (Larval:Protruding-mouth, RNA in situ) PMID:33437759
- ncstn: (Hatching:Long-pec, RNA in situ) PMID:25940938; (Pharyngula:Prim-5, RNA in situ) PMID:25940938
- pfklb: (Segmentation:26+ somites, RNA in situ); (Pharyngula:Prim-5, RNA in situ); 1 more
- sema4c: (Hatching:Long-pec, RNA in situ) PMID:25490391
- nudt9: (Pharyngula:Prim-15, RNA in situ); (Pharyngula:High-pec, RNA in situ); 5 more
- opa3: (Pharyngula:Prim-5, RNA in situ) PMID:20627962; (Larval:Protruding-mouth, RNA in situ) PMID:20627962
- suv39h1b: (Segmentation:20-25 somites, RNA in situ); (Pharyngula:Prim-5, RNA in situ); 1 more
- bcl2l1: (Pharyngula:High-pec, RNA in situ); (Hatching:Long-pec, RNA in situ); 3 more
- src: (Hatching:Long-pec, RNA in situ); (Pharyngula:High-pec, RNA in situ)
- ccnb1: (Segmentation:14-19 somites, RNA in situ)
- ik: (Pharyngula:Prim-25, RNA in situ); (Larval:Protruding-mouth, RNA in situ); 1 more
- tomm70: (Pharyngula:High-pec, RNA in situ); (Hatching:Long-pec, RNA in situ)
- ptf1a: (Pharyngula:Prim-25, RNA in situ) PMID:23515471; (Hatching:Long-pec, RNA in situ) PMID:23515471
- calm2b: (Segmentation:26+ somites, RNA in situ); (Hatching:Long-pec, RNA in situ); 6 more
- nup98: (Larval:Day 4, RNA in situ) PMID:28274275; (Larval:Protruding-mouth, RNA in situ) PMID:28274275; 2 more
- clic4: (Segmentation:26+ somites, RNA in situ); (Pharyngula:Prim-25, RNA in situ); 3 more
- lin28ab: (Segmentation:26+ somites, RNA in situ); (Pharyngula:Prim-15, RNA in situ); 4 more
- rln3a: (Hatching:Long-pec, RNA in situ); (Pharyngula:Prim-25, RNA in situ)
- wu:fq25c12: (Segmentation:20-25 somites, RNA in situ); (Segmentation:14-19 somites, RNA in situ); 1 more
- im:5080974 (im:5080974): (Segmentation:14-19 somites, RNA in situ); (Pharyngula:Prim-25, RNA in situ); 3 more
- ddc: (Pharyngula:Prim-5, RNA in situ) PMID:23940784; (Segmentation:14-19 somites, RNA in situ) PMID:23940784; 2 more
- lingo1b: (Pharyngula:Prim-15, RNA in situ); (Pharyngula:High-pec, RNA in situ); 7 more
- irx7: (Hatching:Long-pec, RNA in situ) PMID:23071114
- nlk1: (Segmentation:14-19 somites, RNA in situ) PMID:15151990; (Pharyngula:Prim-5, RNA in situ) PMID:15151990
- fancg: (Pharyngula:Prim-5, RNA in situ) PMID:19101574; (Segmentation:14-19 somites, RNA in situ) PMID:19101574
- evla: (Hatching:Long-pec, RNA in situ); (Pharyngula:High-pec, RNA in situ)
- cdon: (Hatching:Long-pec, RNA in situ); (Pharyngula:High-pec, RNA in situ); 4 more
- ipo9: (Pharyngula:Prim-25, RNA in situ); (Segmentation:20-25 somites, RNA in situ); 4 more
- smoc2: (Pharyngula:High-pec, RNA in situ); (Hatching:Long-pec, RNA in situ)
- nefmb: (Pharyngula:Prim-5, RNA in situ) PMID:18572157
- arhgap39: (Segmentation:26+ somites, RNA in situ); (Pharyngula:Prim-25, RNA in situ); 3 more
- cited4b: (Hatching:Long-pec, RNA in situ); (Pharyngula:High-pec, RNA in situ)
- trib3: (Segmentation:14-19 somites, RNA in situ) PMID:24292884; (Pharyngula:Prim-25, RNA in situ) PMID:24292884
- gpc5b: (Pharyngula:Prim-5, RNA in situ) PMID:24244720
- atp6v1b2a: (Pharyngula:High-pec, RNA in situ); (Hatching:Long-pec, RNA in situ)
- prr12b: (Segmentation:10-13 somites, RNA in situ) PMID:38674426
- fam222aa: (Hatching:Long-pec, RNA in situ); (Pharyngula:High-pec, RNA in situ)
- gldc: (Pharyngula:Prim-5, RNA in situ) PMID:30385710; (Pharyngula:Prim-5, RNA in situ) PMID:36551976; 4 more
- hk1: (Pharyngula:High-pec, RNA in situ); (Hatching:Long-pec, RNA in situ)
- dctn1a: (Larval:Protruding-mouth, RNA in situ) PMID:18805097
- ttc39c: (Segmentation:20-25 somites, RNA in situ); (Pharyngula:Prim-25, RNA in situ); 3 more
- nkx2.2b: (Pharyngula:Prim-5, RNA in situ) PMID:28887318
- cdc42ep2: (Segmentation:20-25 somites, RNA in situ); (Pharyngula:Prim-25, RNA in situ); 3 more
- apc: (Pharyngula:Prim-5, RNA in situ); (Pharyngula:Prim-15, RNA in situ); 6 more
- phactr3b: (Pharyngula:High-pec, RNA in situ); (Pharyngula:Prim-25, RNA in situ); 3 more
- pik3c2b: (Pharyngula:Prim-15, RNA in situ); (Pharyngula:High-pec, RNA in situ); 6 more
- homer1b: (Hatching:Long-pec, RNA in situ); (Pharyngula:High-pec, RNA in situ)
- elovl4a: (Pharyngula:Prim-5, RNA in situ); (Pharyngula:Prim-25, RNA in situ); 5 more
- zc4h2: (Pharyngula:Prim-25, RNA in situ); (Hatching:Long-pec, RNA in situ) PMID:26056227; 6 more
- npm1a: (Segmentation:14-19 somites, RNA in situ)
- crhb: (Larval:Day 5, immunohistochemistry) PMID:21209207
- rerea: (Pharyngula:Prim-15, RNA in situ) PMID:17576618; (Pharyngula:Prim-5, RNA in situ) PMID:17576618; 3 more
- opcml: (Pharyngula:Prim-5, RNA in situ) PMID:38540422
- sox11b: (Pharyngula:Prim-5, RNA in situ) PMID:22522081
- aplp1: (Hatching:Long-pec, RNA in situ); (Pharyngula:High-pec, RNA in situ); 2 more
- ncor2: (Pharyngula:Prim-15, RNA in situ); (Pharyngula:Prim-25, RNA in situ)
- sox4a: (Pharyngula:High-pec, RNA in situ); (Larval:Protruding-mouth, RNA in situ); 2 more
- sb:eu487 (sb:eu487): (Pharyngula:Prim-15, RNA in situ); (Segmentation:26+ somites, RNA in situ); 5 more
- si:ch211-260e23.8: (Pharyngula:Prim-5, RNA in situ) PMID:33425903; (Larval:Protruding-mouth, RNA in situ) PMID:33425903; 1 more
- nop14: (Segmentation:14-19 somites, RNA in situ)
- sox9b: (Hatching:Long-pec, RNA in situ); (Pharyngula:Prim-25, RNA in situ) PMID:31697936; 3 more
- rasa3: (Pharyngula:Prim-5, RNA in situ) PMID:22773809
- vsnl1b: (Pharyngula:Prim-25, RNA in situ); (Hatching:Long-pec, RNA in situ); 6 more
- klhl25: (Pharyngula:Prim-5, RNA in situ) PMID:23843192
- ndfip1: (Pharyngula:Prim-25, RNA in situ); (Segmentation:26+ somites, RNA in situ); 5 more
- eif3ja: (Pharyngula:Prim-15, RNA in situ); (Pharyngula:Prim-25, RNA in situ)
- ldb2a: (Segmentation:20-25 somites, RNA in situ) PMID:9507128
- islr2: (Pharyngula:High-pec, RNA in situ); (Pharyngula:Prim-5, RNA in situ); 7 more
- flrt1a: (Pharyngula:High-pec, RNA in situ); (Pharyngula:Prim-25, RNA in situ); 2 more
- igdcc3 (immunoglobulin superfamily, DCC subclass, member 3): (Pharyngula:Prim-25, RNA in situ); (Hatching:Long-pec, RNA in situ); 3 more
- tmem237b: (Hatching:Long-pec, RNA in situ) PMID:22152675; (Pharyngula:Prim-5, RNA in situ) PMID:22152675
- cnp: (Pharyngula:Prim-25, RNA in situ); (Segmentation:26+ somites, RNA in situ); 3 more
- fam107b: (Larval:Day 5, RNA in situ); (Pharyngula:Prim-25, RNA in situ); 6 more
- msi1b: (Segmentation:26+ somites, RNA in situ); (Hatching:Long-pec, RNA in situ); 6 more
- kdm7aa: (Pharyngula:High-pec, RNA in situ); (Hatching:Long-pec, RNA in situ)
- nutf2l: (Pharyngula:Prim-25, RNA in situ); (Pharyngula:Prim-15, RNA in situ); 4 more
- dner: (Pharyngula:Prim-5, RNA in situ) PMID:23328254; (Segmentation:14-19 somites, RNA in situ) PMID:23328254
- mad2l1: (Segmentation:26+ somites, RNA in situ); (Pharyngula:Prim-5, RNA in situ); 1 more
- ephb3a: (Hatching:Long-pec, RNA in situ); (Pharyngula:High-pec, RNA in situ)
- map2: (Segmentation:20-25 somites, RNA in situ); (Segmentation:26+ somites, RNA in situ); 5 more
- gja1b (gap junction protein alpha 1b): (Larval:Day 5, RNA in situ); (Pharyngula:High-pec, RNA in situ); 3 more
- gria3b: (Larval:Day 5, RNA in situ); (Pharyngula:Prim-25, RNA in situ); 6 more
- hoxa9a (homeobox A9a): (Segmentation:10-13 somites, RNA in situ) PMID:13679919; (Pharyngula:Prim-5, RNA in situ) PMID:21787766
- tpbg1b: (Pharyngula:Prim-5, RNA in situ); (Segmentation:20-25 somites, RNA in situ); 1 more
- gpr85: (Segmentation:26+ somites, RNA in situ); (Pharyngula:Prim-5, RNA in situ); 5 more
- camk2g1: (Pharyngula:Prim-15, RNA in situ); (Pharyngula:High-pec, RNA in situ); 5 more
- pak2a: (Pharyngula:High-pec, RNA in situ); (Hatching:Long-pec, RNA in situ)
- rbm33a: (Pharyngula:Prim-15, RNA in situ); (Segmentation:26+ somites, RNA in situ); 5 more
- lnx2a: (Pharyngula:Prim-5, RNA in situ) PMID:26392552; (Hatching:Long-pec, RNA in situ) PMID:26392552; 2 more
- nrf1: (Pharyngula:Prim-5, RNA in situ) PMID:9778497
- mpst: (Hatching:Long-pec, RNA in situ) PMID:32079278; (Larval:Protruding-mouth, RNA in situ) PMID:32079278

Identifier: ZFA:0000012
Synonyms: cns
Parent terms: is a anatomical entity; is a nervous system
Child terms with annotated genes: brain (6084); floor plate (320); spinal cord (1548); ventricular system (553); neuromere (527); grey matter (3); white matter (212); brainstem (940); neuraxis flexure (1); roof plate (26)
